Organism: Homo sapiens
Source: Gene Ontology annotations
Aspect: cellular component
Evidence codes: IDA direct assay; IEA electronic annotation; ISS sequence or structural similarity; TAS traceable author statement

Genes annotated directly (4):
- DYNC1LI1 (dynein cytoplasmic 1 light intermediate chain 1): located in, IDA PMID:20026645
- RAB11A (RAB11A, member RAS oncogene family): located in, IDA PMID:20026645
- RAB11FIP3 (RAB11 family interacting protein 3): located in, IDA PMID:20026645
- SCARB2 (scavenger receptor class B member 2): located in, IEA; ISS PMID:29199275

Genes annotated directly: located in, TAS (63):
ACE2, AP2A1, AP2A2, AP2B1, AP2M1, AP2S1, ARRB1, ARRB2, CACNG2, CACNG3, CACNG4, CACNG8, CAV1, CD163, CD36, CD74, CD9, COLEC12, DLG4, DNM2, ENTPD7, GPR161, HBEGF, HLA-DPA1, HLA-DPB1,
HLA-DQA1, HLA-DQA2, HLA-DQB1, HLA-DQB2, HLA-DRA, HLA-DRB1, HLA-DRB3, HLA-DRB4, HLA-DRB5, LRP1, LYN, MARCO, MDM2, MSR1, NOS3, NOSTRIN, PICK1, PTCH1, RPS27A, SCARB1, SCARF1, SMO, STAB1, STAB2, UBA52,
UBB, UBC, WASL, WLS, WNT1, WNT3, WNT3A, WNT4, WNT5A, WNT5B, WNT6, WNT7A, WNT7B

Genes annotated directly: located in, TAS; IEA (9):
CAMK2D CSF3R GRIA3 CAMK2B GRIA2 GRIA1 GRIA4 CAMK2G CAMK2A

Further genes annotated to more specific terms (132):
- ADRB2 (adrenoceptor beta 2)
- ANXA3 (annexin A3)
- APOB (apolipoprotein B)
- APOE (apolipoprotein E)
- APPL2 (adaptor protein, phosphotyrosine interacting with PH domain and leucine zipper 2)
- AREG (amphiregulin)
- ATG12 (autophagy related 12)
- ATG5 (autophagy related 5)
- ATP6V0A1 (ATPase H+ transporting V0 subunit a1)
- ATP6V0A2 (ATPase H+ transporting V0 subunit a2)
- ATP6V0A4 (ATPase H+ transporting V0 subunit a4)
- ATP6V0B (ATPase H+ transporting V0 subunit b)
- ATP6V0C (ATPase H+ transporting V0 subunit c)
- ATP6V0D1 (ATPase H+ transporting V0 subunit d1)
- ATP6V0D2 (ATPase H+ transporting V0 subunit d2)
- ATP6V0E1 (ATPase H+ transporting V0 subunit e1)
- ATP6V0E2 (ATPase H+ transporting V0 subunit e2)
- ATP7A (ATPase copper transporting alpha)
- AVP (arginine vasopressin)
- AVPR2 (arginine vasopressin receptor 2)
- B2M (beta-2-microglobulin)
- BTBD8 (BTB domain containing 8)
- BTC (betacellulin)
- CALR (calreticulin)
- CD207 (CD207 molecule)
- CD3D (CD3 delta subunit of T-cell receptor complex)
- CD3G (CD3 gamma subunit of T-cell receptor complex)
- CD4 (CD4 molecule)
- CFTR (CF transmembrane conductance regulator)
- CHRM2 (cholinergic receptor muscarinic 2)
- CLEC4E (C-type lectin domain family 4 member E)
- CLTC (clathrin heavy chain)
- CORO1A (coronin 1A)
- CYBA (cytochrome b-245 alpha chain)
- CYBB (cytochrome b-245 beta chain)
- DMBT1 (deleted in malignant brain tumors 1)
- EGF (epidermal growth factor)
- EGFR (epidermal growth factor receptor)
- EPGN (epithelial mitogen)
- EPS15 (epidermal growth factor receptor pathway substrate 15)
- EREG (epiregulin)
- FCGR1A (Fc gamma receptor Ia)
- FCGR1BP (Fc gamma receptor Ib, pseudogene)
- FZD2 (frizzled class receptor 2)
- FZD4 (frizzled class receptor 4)
- FZD5 (frizzled class receptor 5)
- HLA-A (major histocompatibility complex, class I, A)
- HLA-B (major histocompatibility complex, class I, B)
- HLA-C (major histocompatibility complex, class I, C)
- HLA-E (major histocompatibility complex, class I, E)
- HLA-F (major histocompatibility complex, class I, F)
- HLA-G (major histocompatibility complex, class I, G)
- HLA-H (major histocompatibility complex, class I, H (pseudogene))
- HVCN1 (hydrogen voltage gated channel 1)
- IGF2R (insulin like growth factor 2 receptor)
- IL7R (interleukin 7 receptor)
- INPP5B (inositol polyphosphate-5-phosphatase B)
- IRGM (immunity related GTPase M)
- KIAA0319 (KIAA0319)
- LAMP1 (lysosome associated membrane protein 1)
- LAMP2 (lysosome associated membrane protein 2)
- LDLR (low density lipoprotein receptor)
- LDLRAP1 (low density lipoprotein receptor adaptor protein 1)
- LRP2 (LDL receptor related protein 2)
- M6PR (mannose-6-phosphate receptor, cation dependent)
- MCOLN1 (mucolipin TRP cation channel 1)
- MPEG1 (macrophage expressed 1)
- MTMR4 (myotubularin related protein 4)
- OCRL (OCRL inositol polyphosphate-5-phosphatase)
- PIK3C3 (phosphatidylinositol 3-kinase catalytic subunit type 3)
- PIK3R4 (phosphoinositide-3-kinase regulatory subunit 4)
- PIKFYVE (phosphoinositide kinase, FYVE-type zinc finger containing)
- PIP4P1 (phosphatidylinositol-4,5-bisphosphate 4-phosphatase 1)
- PIP4P2 (phosphatidylinositol-4,5-bisphosphate 4-phosphatase 2)
- RAB10 (RAB10, member RAS oncogene family)
- RAB11B (RAB11B, member RAS oncogene family)
- RAB11FIP1 (RAB11 family interacting protein 1)
- RAB20 (RAB20, member RAS oncogene family)
- RAB22A (RAB22A, member RAS oncogene family)
- RAB23 (RAB23, member RAS oncogene family)
- RAB31 (RAB31, member RAS oncogene family)
- RAB32 (RAB32, member RAS oncogene family)
- RAB34 (RAB34, member RAS oncogene family)
- RAB35 (RAB35, member RAS oncogene family)
- RAB38 (RAB38, member RAS oncogene family)
- RAB39A (RAB39A, member RAS oncogene family)
- RAB43 (RAB43, member RAS oncogene family)
- RAB5A (RAB5A, member RAS oncogene family)
- RAB7A (RAB7A, member RAS oncogene family)
- RAB7B (RAB7B, member RAS oncogene family)
- RAB8A (RAB8A, member RAS oncogene family)
- RAB8B (RAB8B, member RAS oncogene family)
- RAB9A (RAB9A, member RAS oncogene family)
- RAB9B (RAB9B, member RAS oncogene family)
- RAC2 (Rac family small GTPase 2)
- RILP (Rab interacting lysosomal protein)
- ROR2 (ROR family WNT receptor 2)
- SEC22B (SEC22 homolog B, vesicle trafficking protein)
- SGIP1 (SH3GL interacting endocytic adaptor 1)
- SH3GL2 (SH3 domain containing GRB2 like 2, endophilin A1)
- SLC11A1 (solute carrier family 11 member 1)
- SLC15A2 (solute carrier family 15 member 2)
- SLC18A3 (solute carrier family 18 member A3)
- SLC2A8 (solute carrier family 2 member 8)
- SLC48A1 (solute carrier family 48 member 1)
- SLC9A9 (solute carrier family 9 member A9)
- SNAP23 (synaptosome associated protein 23)
- STON1 (stonin 1)
- STON2 (stonin 2)
- STX4 (syntaxin 4)
- SYT1 (synaptotagmin 1)
- SYT2 (synaptotagmin 2)
- SYT7 (synaptotagmin 7)
- SYT9 (synaptotagmin 9)
- TAP1 (transporter 1, ATP binding cassette subfamily B member)
- TAP2 (transporter 2, ATP binding cassette subfamily B member)
- TAPBP (TAP binding protein)
- TBC1D5 (TBC1 domain family member 5)
- TCIRG1 (T cell immune regulator 1, ATPase H+ transporting V0 subunit a3)
- TF (transferrin)
- TFRC (transferrin receptor)
- TGFA (transforming growth factor alpha)
- TGOLN2 (trans-golgi network protein 2)
- TLR1 (toll like receptor 1)
- TLR2 (toll like receptor 2)
- TLR6 (toll like receptor 6)
- TYRP1 (tyrosinase related protein 1)
- VAMP2
- VAMP3
- VAMP4
- VAMP7
- VAMP8

GO term: endocytic vesicle membrane
The lipid bilayer surrounding an endocytic vesicle.
Identifier: GO:0030666
Parent terms: is a cytoplasmic vesicle membrane; is a bounding membrane of organelle; part of endocytic vesicle
Child terms with annotated genes: clathrin-coated endocytic vesicle membrane (76); phagocytic vesicle membrane (83)
